Organism: Homo sapiens
Source: Harmonizome dataset TISSUES Text-mining Tissue Protein Expression Evidence Scores
Set type: tissue
Association: protein-tissue associations from automated text-mining of biomedical literature
Measurement: association by text-mining

Genes (7):
- SYNE3 (spectrin repeat containing nuclear envelope family member 3)
- KRT9 (keratin 9)
- CDC42 (cell division cycle 42)
- PAX6 (paired box 6)
- TGFB2 (transforming growth factor beta 2)
- RAC3 (Rac family small GTPase 3)
- RAC1 (Rac family small GTPase 1)

Gene list: lobopodium
A wide, blunt pseudopodium composed of both ectoplasm and endoplasm. (BRENDA Tissue and Enzyme Source Ontology, BTO_0002613)
